Organism: Homo sapiens
Source: DIANA-TarBase v9

Targets supported by HITS-CLIP (7):
ATP6V1C1, EYA3, KMT2C, PRPF8, RWDD2B, STK38, TGIF2

Targets supported by HITS-CLIP, PAR-CLIP (1):
USP7

Targets supported by PAR-CLIP (175):
AAK1, ADIPOR2, ADNP, ADNP2, ADRB1, ANKRD29, ANLN, AP1G1, ARID1A, ARL8B, ARPP19, ARV1, ASNS, ATP5F1B, BAZ2A, BBX, BCLAF1, BICRAL, BRD4, BRWD3, BUB3, CAPRIN2, CAT, CCND2, CCNI,
CD47, CD58, CDC27, CENPE, CENPQ, COPB1, COPS2, CPEB2, CPEB3, CPED1, CREBBP, CREBRF, CSTB, CYCS, DDX27, DDX6, DROSHA, DUSP11, EIF4ENIF1, EIF4G1, EOGT, ETV1, EXD2, EXOSC2, EYA1,
FAF1, FAM3C, FBN1, FBXO7, FERMT3, FIGN, FNDC3B, FRAT2, GADD45A, GALNT2, GNPDA2, GTF2A1, H3C8, HEATR5A, HELZ, HIC2, HIP1, HSP90AB1, HSPA9, IFT38, IGSF10, KDM2A, KIF2A, KLF3, KLHL24,
KRIT1, KSR1, LASP1, LATS1, LCOR, LEPROT, LGALSL, LIMD1, LRCH3, LRRC8B, MAPK1IP1L, MCMBP, MED13L, MEF2A, METTL2B, MOSMO, MTCL2, MTHFD2, MTUS1, MYO18B, NAA20, NFE2L2, NFIB, NHLRC2, NOLC1,
NSD2, NUDCD3, NUFIP2, ONECUT2, PFKL, PGM2L1, PICALM, PLS3, PPP1CC, PPP1R12A, PPP6C, PRDM1, PRDM4, PREP, PRPF40B, PRR14L, PTPRC, RBBP6, RBM4, RNASEH1, RSF1, RUSF1, SAMD9, SAR1A, SEMA3D,
SF3B1, SGK1, SHFL, SHISA5, SHPK, SLC39A6, SLC5A3, SMC5, SMURF2, SNRPD2, SNX24, STK4, SYNCRIP, TAB2, TAF8, TAOK1, TBC1D25, TES, TET2, TFAP2A, THBS1, TIPRL, TNRC6A, TNRC6B, TOMM34,
TOPBP1, TRAF7, UBE2D1, UBE2H, UBE2K, UBQLN1, UBR3, VAMP4, VPS54, WASL, WDR5B, WWTR1, XPNPEP1, YBX1, ZFAND2A, ZFP36, ZNF134, ZNF260, ZNF41, ZNF567, ZNF680, ZNF800, ZNF816, ZNF84, ZSWIM6

microRNA: hsa-miR-503-3p
